Lung V2 (HLCA)-ann Finest level-Mast Cells
Homo sapiens, Enrichr library Azimuth 2023

Set type: marker genes of a cell type
Resource: https://azimuth.hubmapconsortium.org/

Genes (9):
GATA2, TPSAB1, MS4A2, RHEX, TPSB2, KIT, CPA3, HPGDS, RGS13
